Feline calicivirus strain CFI/68 FIV: curated Gene Ontology annotations
Source: UniProt-GOA
Evidence codes: ISS sequence or structural similarity

host cell endoplasmic reticulum membrane (cellular component, GO:0044167)
- ORF1 (Genome polyprotein): located in, ISS

ribonucleoside triphosphate phosphatase activity (molecular function, GO:0017111)
- ORF1: enables, ISS
